Gene set: testis (part 1 of 2)
Species: Mus musculus
Database: Enrichr library Mouse Gene Atlas
Set type: genes expressed above or below average in a tissue or tissue sample
Resource: http://biogps.org/downloads/

Genes (3054):
0610009L18Rik, 0610040B10Rik, 0710001D07Rik, 1110003F02Rik, 1110006O24Rik, 1110020A21Rik, 1110034A24RIK, 1110035H17Rik, 1110065P20Rik, 1500002C15Rik, 1500004F05Rik, 1500035N22Rik, 1700001G11Rik, 1700001J04Rik, 1700001K19Rik, 1700001L05Rik, 1700001O22Rik, 1700003E16Rik, 1700003E24Rik, 1700003F12Rik, 1700003G18Rik, 1700003H04Rik, 1700003P14Rik, 1700006A11Rik, 1700006F04Rik,
1700006J14Rik, 1700007E05Rik, 1700007F19Rik, 1700007J10Rik, 1700008F19Rik, 1700008J07Rik, 1700008O03Rik, 1700008P02Rik, 1700009J07Rik, 1700009N14Rik, 1700010B08Rik, 1700010B09Rik, 1700010H22Rik, 1700010I14Rik, 1700010N08Rik, 1700011L22Rik, 1700012A03Rik, 1700012B07Rik, 1700012B09Rik, 1700012D01Rik, 1700012O15Rik, 1700013D24Rik, 1700013G24Rik, 1700013H16Rik, 1700014B07Rik,
1700015C15Rik, 1700016A09Rik, 1700016D18Rik, 1700016H13Rik, 1700016P04Rik, 1700017G19Rik, 1700017L05Rik, 1700018A04Rik, 1700018B08Rik, 1700018B24Rik, 1700018F24Rik, 1700018L02Rik, 1700019A02Rik, 1700019L13Rik, 1700019M22Rik, 1700019P21Rik, 1700020A23Rik, 1700020G03Rik, 1700020N01Rik, 1700022A21Rik, 1700022A22Rik, 1700022F17Rik, 1700023A20Rik, 1700023F02Rik, 1700023G09Rik,
1700023H06Rik, 1700024B05Rik, 1700024J04Rik, 1700024N20RIK, 1700026H06Rik, 1700026J12Rik, 1700027F06Rik, 1700028I16Rik, 1700028J19Rik, 1700029F12Rik, 1700029H14Rik, 1700029M03Rik, 1700029M20Rik, 1700030J22Rik, 1700030K09Rik, 1700031C06Rik, 1700031F10Rik, 1700031L13Rik, 1700034E13Rik, 1700034G24Rik, 1700034H15Rik, 1700034J05Rik, 1700037C18Rik, 1700037N05Rik, 1700040D17Rik,
1700040G22Rik, 1700042D18Rik, 1700045I19RIK, 1700048F04Rik, 1700048O20Rik, 1700049J03Rik, 1700051A21Rik, 1700052I22Rik, 1700052K11Rik, 1700056E22Rik, 1700057D03Rik, 1700058G18RIK, 1700058M13Rik, 1700060J05Rik, 1700061E18Rik, 1700061F12Rik, 1700061I17Rik, 1700061N14Rik, 1700063D05Rik, 1700063H04Rik, 1700063J08Rik, 1700064N11Rik, 1700065I16Rik, 1700066D14Rik, 1700066J03Rik,
1700066M21Rik, 1700067K01Rik, 1700067P10Rik, 1700069L16Rik, 1700071A11Rik, 1700071K01Rik, 1700072H12Rik, 1700073E17Rik, 1700080G18Rik, 1700081H04Rik, 1700084F23Rik, 1700084K02Rik, 1700085D22Rik, 1700086D15Rik, 1700086P04Rik, 1700088E04Rik, 1700091H14Rik, 1700092E16Rik, 1700093J21Rik, 1700095A13Rik, 1700095A21Rik, 1700095J03Rik, 1700097M23Rik, 1700097N02Rik, 1700099I09Rik,
1700100I10Rik, 1700101I19Rik, 1700102P08Rik, 1700105P06Rik, 1700106J12Rik, 1700108F19Rik, 1700109H08Rik, 1700109K24Rik, 1700110I01Rik, 1700113H08Rik, 1700116B05Rik, 1700120B22Rik, 1700120E14Rik, 1700120K04Rik, 1700121N20Rik, 1700122C19Rik, 1700122O11Rik, 1700123K08Rik, 1700126A01Rik, 1700129C05Rik, 1700129O19Rik, 1810012K16Rik, 1810019N24Rik, 1810044D09Rik, 1810055G02Rik,
1810058N15Rik, 1810062O18Rik, 2010002M09Rik, 2010109A12Rik, 2200002J24Rik, 2210408I21Rik, 2300009A05Rik, 2310010J17Rik, 2610005L07Rik, 2610306M01Rik, 2610318N02Rik, 2700012I20Rik, 2700049A03Rik, 2810025M15Rik, 2810029C07Rik, 2810404M03Rik, 2810408A11Rik, 2810408I11Rik, 2810449G22Rik, 2900078I11Rik, 2900092C05Rik, 3110038A09Rik, 3110070M22Rik, 3300002P09Rik, 4632428C04Rik,
4921504E06Rik, 4921504P13Rik, 4921506L19Rik, 4921507G05Rik, 4921509A06Rik, 4921513H07Rik, 4921513I03Rik, 4921513I08Rik, 4921515E04Rik, 4921515L22Rik, 4921517D22Rik, 4921517O11Rik, 4921521C08Rik, 4921521D15Rik, 4921522P10Rik, 4921524L21Rik, 4921524M04Rik, 4921525O09Rik, 4921527H02Rik, 4921528I07Rik, 4921531C22Rik, 4921531P14Rik, 4921532D01Rik, 4921534H16Rik, 4921536K21Rik,
4921539E11Rik, 4922502B01Rik, 4930401B11Rik, 4930402D18Rik, 4930402F11Rik, 4930402K13Rik, 4930403D09Rik, 4930404F17Rik, 4930404K06Rik, 4930405A07Rik, 4930405D01Rik, 4930405H06Rik, 4930405N21Rik, 4930406D18Rik, 4930407I10Rik, 4930408O17Rik, 4930412F09Rik, 4930413G21Rik, 4930414N06Rik, 4930415O11Rik, 4930417H01Rik, 4930420G21Rik, 4930421C12Rik, 4930422I22Rik, 4930423C22Rik,
4930423M02Rik, 4930426I24Rik, 4930428F12Rik, 4930429F11Rik, 4930429F24Rik, 4930431C11Rik, 4930431F12Rik, 4930432H08Rik, 4930432J09Rik, 4930432L08Rik, 4930432O09Rik, 4930433M22Rik, 4930433N12Rik, 4930434J06Rik, 4930435N07Rik, 4930440C22Rik, 4930442E04Rik, 4930442G10Rik, 4930442G15Rik, 4930442J19Rik, 4930442L01Rik, 4930442P07Rik, 4930442P19Rik, 4930443G03Rik, 4930443O20Rik,
4930444F02Rik, 4930444M15Rik, 4930444P10Rik, 4930445B03Rik, 4930447F04Rik, 4930447N08Rik, 4930448A20Rik, 4930448D08Rik, 4930448E22Rik, 4930448K20Rik, 4930449C09Rik, 4930449I04Rik, 4930451E06Rik, 4930452G13Rik, 4930453H23Rik, 4930453L07Rik, 4930453N24Rik, 4930453O03Rik, 4930455C13Rik, 4930455J16Rik, 4930455M05Rik, 4930456K20Rik, 4930458D05Rik, 4930458K08Rik, 4930459C07Rik,
4930463O16Rik, 4930465K10Rik, 4930465M20Rik, 4930466F19Rik, 4930467D19Rik, 4930467D21Rik, 4930470B04Rik, 4930470P17Rik, 4930471G03Rik, 4930471M09Rik, 4930473A02Rik, 4930473H19Rik, 4930473O22Rik, 4930474N05Rik, 4930474N09Rik, 4930477O15Rik, 4930478P22Rik, 4930480E11Rik, 4930480G23Rik, 4930481B07Rik, 4930483J18Rik, 4930483K19Rik, 4930484H19Rik, 4930485G23Rik, 4930487N04Rik,
4930488L21Rik, 4930488N24Rik, 4930500A05Rik, 4930500E03Rik, 4930500F04Rik, 4930502M04Rik, 4930503B20Rik, 4930503E14Rik, 4930503L19Rik, 4930505M18Rik, 4930505N22Rik, 4930505O19Rik, 4930505O20Rik, 4930507D05Rik, 4930507D10Rik, 4930511J24Rik, 4930512B01Rik, 4930513N10Rik, 4930513O06Rik, 4930515G01Rik, 4930515I15, 4930517J16Rik, 4930517O19Rik, 4930518C04Rik, 4930518F22Rik,
4930518J20Rik, 4930519D14Rik, 4930519F16Rik, 4930519G04Rik, 4930519H02Rik, 4930519N06Rik, 4930519P11Rik, 4930520O04Rik, 4930521O11Rik, 4930522H14Rik, 4930523C07Rik, 4930523O13Rik, 4930524B15Rik, 4930524J08Rik, 4930524O07Rik, 4930524O08Rik, 4930525G20Rik, 4930526F13Rik, 4930526L06Rik, 4930527F18Rik, 4930527J03Rik, 4930528A17Rik, 4930528D03Rik, 4930529C04Rik, 4930529F21Rik,
4930529I22Rik, 4930529K09Rik, 4930532I03Rik, 4930533K18Rik, 4930533L02Rik, 4930533N22Rik, 4930534H18Rik, 4930534I15Rik, 4930537H20Rik, 4930539J05Rik, 4930540E01Rik, 4930542C12Rik, 4930542C16Rik, 4930543E12Rik, 4930543N07Rik, 4930544G11Rik, 4930544L04Rik, 4930545H06Rik, 4930545L23Rik, 4930548G14Rik, 4930549O18Rik, 4930550C14Rik, 4930551O13Rik, 4930552N02Rik, 4930553M12Rik,
4930554P06Rik, 4930555F03Rik, 4930556A12Rik, 4930556A17Rik, 4930556L07Rik, 4930556N09Rik, 4930557B21Rik, 4930558J18Rik, 4930558J22Rik, 4930558K02Rik, 4930558N01Rik, 4930560O18Rik, 4930562A09Rik, 4930562C15Rik, 4930562D21Rik, 4930562F07Rik, 4930563J15Rik, 4930563N14Rik, 4930564C03Rik, 4930568A13Rik, 4930568G15Rik, 4930570E03Rik, 4930571K23Rik, 4930573C08Rik, 4930573O21Rik,
4930578I06Rik, 4930579F01Rik, 4930579G24Rik, 4930579P08Rik, 4930581F22Rik, 4930584F24Rik, 4930588J15Rik, 4930589L23Rik, 4930589P08Rik, 4930591A17Rik, 4930592C13Rik, 4930592I03Rik, 4930593A02Rik, 4930594M17Rik, 4930599N24Rik, 4931400O07Rik, 4931402G19Rik, 4931403G20Rik, 4931408D14Rik, 4931413K12Rik, 4931415C17Rik, 4931429L15Rik, 4931430N09Rik, 4931431B13Rik, 4931431C16Rik,
4931439C15Rik, 4932414N04Rik, 4932422M17Rik, 4932429P19Rik, 4932439E07Rik, 4932443L11Rik, 4932702P03Rik, 4932703K07Rik, 4933400F21Rik, 4933401B06Rik, 4933401H06Rik, 4933402C05Rik, 4933402C06Rik, 4933402D24Rik, 4933402J07Rik, 4933402N03Rik, 4933404G15Rik, 4933404I11Rik, 4933404K08Rik, 4933404K13Rik, 4933404O12Rik, 4933405E24Rik, 4933405L10Rik, 4933405O20Rik, 4933406B15Rik,
4933406C10Rik, 4933406F09Rik, 4933406G16Rik, 4933406K04Rik, 4933406L23Rik, 4933406P04Rik, 4933407C09Rik, 4933407I05Rik, 4933407I08Rik, 4933407O12Rik, 4933408N05Rik, 4933409D19Rik, 4933409F18Rik, 4933409L14Rik, 4933411E06Rik, 4933411E08Rik, 4933411G06Rik, 4933411K16Rik, 4933412E24Rik, 4933412L11Rik, 4933412O06Rik, 4933413J09Rik, 4933415J04Rik, 4933416E14Rik, 4933416I08Rik,
4933416M07Rik, 4933416O17Rik, 4933417D19Rik, 4933417E11Rik, 4933417G07Rik, 4933417O13Rik, 4933421A08Rik, 4933421H06Rik, 4933421I07Rik, 4933422A05Rik, 4933423N03Rik, 4933424C08Rik, 4933424C09Rik, 4933424G06Rik, 4933424N20Rik, 4933425D22Rik, 4933425E08Rik, 4933426I03Rik, 4933426K07Rik, 4933427C19Rik, 4933427D14Rik, 4933427E11Rik, 4933427I22Rik, 4933428G20Rik, 4933428M09Rik,
4933428P19Rik, 4933429H19Rik, 4933430H16Rik, 4933430I17Rik, 4933430N04Rik, 4933431G14Rik, 4933431J24Rik, 4933431K14Rik, 4933431K23Rik, 4933432I09Rik, 4933432K03Rik, 4933433G08Rik, 4933433G15Rik, 4933433H22Rik, 4933433M23Rik, 4933433N18Rik, 4933434C23Rik, 4933434P08Rik, 4933435C09Rik, 4933435G04Rik, 4933436F18Rik, 4933436H12Rik, 4933436I01Rik, 4933436N17Rik, 4933437G19Rik,
4933438B17Rik, 4933438K21Rik, 4933439N06Rik, 4933439N14Rik, 4933440M02Rik, 4933440N22Rik, 5033425G24Rik, 5330409N07Rik, 5430402O13Rik, 5430411C19Rik, 5830448L01Rik, 6330405D24Rik, 6330526H18Rik, 6430710C18Rik, 6820408C15Rik, 8430426J06Rik, 9130231A04Rik, 9330102E08Rik, 9330171B17Rik, 9430015G10Rik, 9430085M18Rik, 9530057J20Rik, 9630015K15Rik, A230083N12Rik, A730035I17Rik,
A930007A09Rik, A930018P22Rik, A930030B08Rik, A930035D04Rik, AA619741, Aamp, Aard, Aars2, Aatf, Abca14, Abca16, Abcb9, Abcc12, Abcf2, Abcf3, Abhd14a, Abhd17a, Abhd2, Abhd5, Acbd6, Ace, Acr, Acrbp, Acrv1, Acsbg2,
Acsbg3, Acsl1, Actl10, Actl11, Actl7a, Actl7b, Actl9, Actr10, Actr1a, Actrt1, Actrt2, Actrt3, Acyp1, Adad1, Adad2, Adam18, Adam1a, Adam1b, Adam2, Adam21, Adam24, Adam25, Adam26a, Adam3, Adam32,
Adam34, Adam5, Adam6a, Adam6b, Adarb1, Adat3, Adcy10, Adgb, Adissp, Adora3, Afap1, Afg2a, Agbl3, Agbl4, Agbl5, Agpat1, Agpat3, Agr3, Agtpbp1, Ahctf1, Ahdc1, AI429214, AI450241, AI507597, AI836003,
AI846148, AI848100, AI894139, AI987944, Aif1, AK129341, Ak7, Ak8, Akap1, Akap10, Akap12, Akap14, Akap19, Akap3, Akap4, Akirin2, Aknad1, Aknaos, Aldoa, Aldoart2, Alg12, Alkbh3, Alkbh3os1, Allc, Alms1,
Mak, Alppl2, Alx1, Alyreffm1, Amer2, Amhr2, Ammecr1l, Amn1, Amotl1, Amz2, Angel1, Ankef1, Ankra2, Ankrd42, Ankrd45, Ankrd48, Ankrd54, Ankrd55, Ankrd61, Ankrd68, Ankrd69, Ankrd7, Ankrd9, Ankzf1, Ap1m1,
Ap2a1, Ap2b1, Ap4m1, Apobec4, Aptx, Aqp11, Aqp7, Arhgap26, Arhgef2, Arhgef33, Arid2, Arid3b, Arih1, Arih2, Arl13a, Arl2bp, Arl4a, Armc12, Armc2, Armc3, Armc9, Armh2, Arrdc5, Arsa, Art5,
Artn, Asb1, Asb15, Asb17, Asb4, Asb7, Asb9, Ascc2, Asnsd1, Aspscr1, Asrgl1, Aste1, Astx5, Ate1, Atf2, Atf7ip2, Atg2a, Atg9a, Atl3, Atmin, Atoh8, Atox1, Atp1a4, Atp6v1e2, Atp8a2,
Atp8b3, Atp9b, Atxn1l, Atxn2l, Atxn7l1, Atxn7l3b, Aurkc, AV039307, AV249152, Aven, AW552889, Axdnd1, AY702102, AY702103, Aym1, B3gnt4, B930054O08, B9d1, Bad, Bag1, Bag4, Bag5, Bag6, Banf2, BAT4,
BB236558, Bbip1, Bbof1, Bbs5, Bbs7, Bbs9, Bbx, BC018465, BC019943, BC030307, BC032203, BC037704, BC048507, BC048562, BC048599, BC048609, BC048671, BC049762, BC050777, BC051142, BC051628, BC060267, BC061194, BC089491, Bcap29,
Bcl2l12, Bcl2l14, Bcl7c, Bco1, Bcorl1, Best1, Bltp1, Blzf1, Boll, Bpifa3, Bpifb2, Bpifb3, Braf, Brap, Brca2, Brd3, Brdt, Brf2, Brme1, Brms1, Brsk2, Bscl2, Bspry, Btaf1, Btbd18,
Btbd9, Btg4, Btrc, C030007D22Rik, C030014O09Rik, C1qtnf4, C2cd3, C80913, C87436, C920021L13Rik, Cabcoco1, Cabs1, Cabyr, Cacna1h, Cacnb1, Cacul1, Cage1, Calm3, Calr3, Camk4, Camsap1, Camsap2, Capn10, Capn11, Caps2,
Capsl, Capstert, Capza1b, Capza3, Cpb2, Capzb, Carf, Carhsp1, Carlr, Cast, Catsper1, Catsper2, Catsper3, Catsperd, Catspere2, Catsperg1, Catsperq, Catsperz, Cbl, Cbll1, Cby1, Cby2, Cby3, Cc2d2b, Ccdc110, Ccdc116,
Ccdc117, Ccdc121, Ccdc134, Ccdc136, Ccdc138, Ccdc146, Ccdc150, Ccdc158, Ccdc159, Ccdc163, Ccdc166, Ccdc169, Ccdc171, Ccdc172, Ccdc175, Ccdc179, Ccdc180, Ccdc181, Ccdc182, Ccdc183, Ccdc185, Ccdc187, Ccdc192, Ccdc202, Ccdc24,
Ccdc30, Ccdc33, Ccdc38, Ccdc39, Ccdc40, Ccdc42os, Ccdc50, Ccdc54, Ccdc57, Ccdc6, Ccdc62, Ccdc63, Ccdc70, Ccdc73, Ccdc74a, Ccdc7a, Ccdc81, Ccdc83, Ccdc87, Ccdc89, Ccdc91, Ccdc92, Ccdc93, Ccdc97, Ccer1,
Cchcr1, Ccin, Ccna1, Ccnk, Ccp110, Ccser2, Cct6b, Cct8l1, Cd320, Cd46, Cd55b, Cdan1, Cdc27, Cdc34, Cdc37l1, Cdc42ep3, Cdc42ep5, Cdc45, Cdc50c, Cdca2, Cdca3, Cdh23, Cdhr4, Cdiptos, Cdk19os,
Cdk20, Cdk5rap2, Cdkal1, Cdkl1, Cdkl2, Cdkl3, Cdkl4, Cdkn3, Cdrt4, Cds1, Cdv3, Cdyl, Ceacam2, Cebpg, Cenpn, Cenpp, Cenpu, Cenpv, Cep112, Cep128, Cep131, Cep162, Cep164, Cep295nl, Cep57,
Cep57l1, Cep63, Cep72, Cep83, Cep83os, Cep85, Cep89, Cep95, Cer1, Cers3, Cert1, Cetn1, Cetn4, Cfap107, Cfap119, Cfap126, Cfap141, Cfap157, Cfap161, Cfap184, Cfap20, Cfap206, Cfap210, Cfap221, Cfap251,
Cfap263, Cfap276, Cfap298, Cfap299, Cfap300, Cfap36, Cfap418, Cfap43, Cfap45, Cfap46, Cfap52, Cfap53, Cfap57, Cfap61, Cfap65, Cfap68, Cfap69, Cfap70, Cfap90, Cfap91, Cfap95, Cfap96, Cfap97, Cfap97d1, Cfhr3,
Cgnl1, Cgrrf1, Chchd6, Chct1, Chd1l, Chic2, Chl1, Chml, Chn2, Chrac1, Chrna5, Chrne, Cib4, Cimap1a, Cimap1b, Cimap3, Cimip1, Cimip2a, Cimip2c, Cimip3, Cimip4, Cimip6, Cirsr, Ciz1, Cklf,
Clasrp, Cldn34b2, Cldn34c4, Cldn34d, Cldnd2, Clec12b, Clec16a, Clec2m, Clgn, Clhc1, Clip1, Clip4, Clmn, Clpb, Clxn, Cmklr1, Cmss1, Cmtm1, Cmtm2a, Cmtm2b, Cnbd2, Cnga4, Cnot4, Cntd1, Coa8,
Cog1, Cog6, Cog8, Coil, Col20a1, Col22a1, Comp, Coprs, Cops4, Cops7a, Coq4, Cox6b2, Cox7b2, Cox8c, Cpa5, Cpeb3, Cplane1, Cpsf4l, Cptp, Cpvl, Cracd, Crat, Crcp, Creb3l4, Crem,
Crisp2, Crls1, Crnde, Crtc1, Crybg3, Csl, Csnk1g2, Csnk2a2, Csnk2b, Cst13, Cst8, Cst9, Cstdc1, Cstf1, Cstf2, Ctag2, Ctnna3, Ctnnbl1, Cul3, Cul9, Cux1, Cxxc5, Cyct, CYHR1, Cylc1,
Cylc2, Cyp17a1, Cyp1b1, Cyp4f39, Cypt12, Cypt3, Cystm1, Cyth2, D030056L22Rik, D130017N08Rik, D130037M23Rik, D16Ertd472e, D1Pas1, D3Ertd751e, D430050E20Rik, D5Ertd615e, D6Ertd474e, D7Ertd443e, Daam2, Dand5, Daw1, Dazap1, Dazl, Dbil5, Dbndd1,
Dcaf1, Dcaf12, Dcaf15, Dcaf5, Dcaf7, Dcp1a, Dcp1b, Dcph1, Dcst1, Dctn2, Dctn4, Dcun1d1, Ddhd1, Ddi1, Ddias, Ddrgk1, Ddx19b, Ddx20, Ddx25, Ddx4, Ddx49, Dedd, Defb11, Defb19, Defb45,
Dema1, Dennd10, Dennd6b, Desi1, Deup1, Dgcr2, Dgcr6, Dhh, Dhrsx, Dhx30, Dhx40, Diablo, Dido1, Dis3l, Dkkl1, Dlg2, Dap3, Dll3, Dlx6, Dmap1, Dmc1, Dmrta1, Dmrtb1, Dmrtc1a, Dmrtc2,
Dnaaf1, Dnaaf11, Dnaaf19, Dnaaf4, Dnaaf6rt, Dnaaf8, Dnah1, Dnah12, Dnah2, Dnah6, Dnah7a, Dnah7b, Dnah8, Dnai1, Dnai2, Dnai3, Dnaja4, Dnajb1, Dnajb13, Dnajb3, Dnajb4, Dnajb6, Dnajb7, Dnajb8, Dnajc15,
Dnajc18, Dnajc2, Dnajc4, Dnajc5b, Dnajc5g, Dnal1, Dnal4, Dnali1, Dnm2, Donson, Dot1l, Dpep3, Dpf3, Dph3, Dpy19l2, Dpysl3, Dpysl5, Dr1, Drc1, Drc10, Drc11, Drc2, Drc3, Drc4, Drc5
